Disease: microvillus inclusion disease
Species: Mus musculus
Database: Rat Genome Database disease ontology annotations
Description: A congenital diarrhea characterized by onset of intractable life-threatening watery diarrhea during infancy, lack of microvilli on the surface of enterocytes and occurrence of intracellular vacuolar structures containing microvilli that has material basis in homozygous or compound heterozygous mutation in the MYO5B gene on chromosome 18q21.
Identifier: DOID:0060775
Synonyms: congenital familial protracted diarrhea with enterocyte brush-border abnormalities; congenital microvillous atrophy; congenital microvillus atrophy; Davidson disease; DIAR2; diarrhea 2 with microvillus atrophy
Parent terms: is a autosomal recessive disease; is a congenital diarrhea; is a glycoproteinosis; is a Malabsorption Syndromes
Child terms with annotated genes: Retinal Dystrophy and Microvillus Inclusion Disease (1)
Evidence codes: IAGP association of genotype and phenotype; ISO sequence orthology

Genes annotated directly (2):
- Cdc42 (cell division cycle 42): IAGP from MouseDO
- Myo5b (myosin VB): IAGP from MouseDO; ISO from CTD; ISO from OMIM; 1 more

Further genes annotated to more specific terms (1):
Stx3
